Organism: Homo sapiens
Source: Enrichr library lncHUB lncRNA Co-Expression
Set type: genes whose expression correlates most with the named gene across public RNA-seq samples
Resource: https://amp.pharm.mssm.edu/lnchub/

Genes (100):
ADAM20, ALMS1, ANKAR, ANKRD12, ANKRD26, ANKRD30A, ANKRD36, ANKRD36B, ARID2, ASH1L, ATXN1, BAZ2B, BDP1, BIRC6, BLTP1, BRWD1, C11orf65, CCDC7, CDR1, CEP350, CHD2, CPLANE1, DCDC1, DENND1B, DNAH14,
DUX4, EFCAB6, ELK4, ELOA3BP, ELOA3P, GARIN6, GDAP2, GOLGB1, GPR52, GREB1L, HAPSTR1, HMBOX1, INO80D, KIAA0825, KIAA1328, KMT2C, LRBA, MBD5, MON2, MYSM1, NBPF10, NBPF14, NBPF19, NEK10, NOTCH2NLA,
OR13G1, OR14A2, OR1L4, OR1L6, OR51B6, OR51I2, OR52B6, PBOV1, PHC3, POTEC, POTED, POU5F2, PRSS37, RALGAPA1, RC3H1, SHPRH, SPATA31G1, STH, TAS2R13, TAS2R19, TAS2R3, TAS2R30, TAS2R31, TAS2R4, TAS2R50,
TNRC6B, TTC6, UBN2, ULK4, USF3, USP17L2, USP17L7, VPS13B, ZBED6, ZBTB20, ZBTB37, ZC3H6, ZNF236, ZNF33A, ZNF37A, ZNF407, ZNF417, ZNF460, ZNF483, ZNF484, ZNF587B, ZNF717, ZNF782, ZNF814, ZNF91

Set: KCNMA1-AS3
